Organism: Homo sapiens
Source: MSigDB 2026.2.Hs, GO biological process

Members (6):
NKIRAS1, NKIRAS2, RALGAPA2, RALGAPB, RALGPS1, RALGPS2

Set: GOBP_RAL_PROTEIN_SIGNAL_TRANSDUCTION
Ral protein signal transduction
Exact source: GO:0032484
